# DNA topoisomerase activity

Organism: Canis lupus familiaris
Source: Gene Ontology annotations
Aspect: molecular function
Evidence codes: IEA electronic annotation

Catalysis of the transient cleavage and passage of individual DNA strands or double helices through one another, resulting a topological transformation in double-stranded DNA.

Genes annotated directly (2):
- TOP3B (DNA topoisomerase III beta): enables, IEA
- TOP3A (DNA topoisomerase III alpha): enables, IEA

Further genes annotated to more specific terms (4):
SPO11, TOP1, TOP2A, TOP2B

Identifier: GO:0003916
Parent terms: is a nucleic acid conformation isomerase activity; is a catalytic activity, acting on DNA
Child terms with annotated genes: DNA topoisomerase type I (single strand cut, ATP-independent) activity (3); DNA topoisomerase type II (double strand cut, ATP-hydrolyzing) activity (3)
